abnormal temporal lobe morphology
Mus musculus, Mouse Genome Informatics, Mammalian Phenotype annotations of single-gene genotypes

any structural anomaly of the lower lateral part of the cerebral hemisphere

Identifier: MP:0000801
Parent terms: is a abnormal cerebral hemisphere morphology
Child terms with annotated genes: abnormal hippocampus morphology (329); abnormal parahippocampal gyrus morphology (7); abnormal auditory cortex morphology (5); temporal lobe atrophy (1)
Further genes annotated only to more specific terms: 334

Genes whose perturbation gives this phenotype (1):
- Atp1a3 (ATPase, Na+/K+ transporting, alpha 3 polypeptide): Atp1a3<Myk>/Atp1a3<+> PMID:19666602
